SLC30A8 (Homo sapiens): relations recorded in MSigDB transcription factor motif sets

SLC30A8 has its expression controlled by FOXF2; MYOG; PITX2; REPIN1; TCF3.